Relations of Homo sapiens H2BC14 in curated interaction databases, through Pathway Commons

H2BC14 interacts with ADARB1 (BioGRID) [PMID 32433965]; APP (BioGRID) [PMID 21244100, 21832049]; ARHGAP24 (BioGRID) [PMID 36168627]; ARMC12 (BioGRID) [PMID 30026490]; ATAD5 (IntAct/BioGRID) [PMID 30021884]; BMS1 (IntAct/BioGRID) [PMID 30021884]; BTF3 (BioGRID) [PMID 33644029]; CALR (BioGRID) [PMID 35831314]; CC2D1B (IntAct/BioGRID) [PMID 30021884]; CD81 (BioGRID) [PMID 23463506]; CMC1 (IntAct/BioGRID) [PMID 30021884]; CST7 (IntAct/BioGRID) [PMID 30021884]; DOK2 (IntAct/BioGRID) [PMID 31980649]; E2F1 (BIND) [PMID 12808131]; ELK4 (IntAct/BioGRID) [PMID 31980649]; GRB2 (IntAct/BioGRID) [PMID 31980649]; H1-6 (IntAct/BioGRID) [PMID 30021884]; H2AC14 (IntAct/BioGRID) [PMID 30021884]; H2AC4 (IntAct/BioGRID) [PMID 30021884]; H2AC8 (IntAct/BioGRID) [PMID 30021884]; H2AX (IntAct/BioGRID) [PMID 16522924, 30021884, 35831314]; H2BC21 (IntAct/BioGRID) [PMID 30021884]; H2BC9 (IntAct/BioGRID) [PMID 30021884]; H3-4 (IntAct/BioGRID) [PMID 30021884]; H3-7 (BioGRID) [PMID 30021884].
H2BC14 interacts with H3C13 (IntAct) [PMID 30021884]; H3C14 (IntAct) [PMID 30021884]; H3C15 (IntAct) [PMID 30021884]; H4C1 (IntAct/BioGRID) [PMID 30021884, 30804502, 35831314]; H4C11 (IntAct/BioGRID) [PMID 30021884, 30804502, 35831314]; H4C12 (IntAct/BioGRID) [PMID 30021884, 30804502, 35831314]; H4C13 (IntAct/BioGRID) [PMID 30021884, 30804502, 35831314]; H4C14 (IntAct/BioGRID) [PMID 30021884, 30804502, 35831314]; H4C15 (IntAct/BioGRID) [PMID 30021884, 30804502, 35831314]; H4C16 (IntAct/BioGRID) [PMID 30021884, 30804502, 35831314]; H4C2 (IntAct/BioGRID) [PMID 30021884, 30804502, 35831314]; H4C3 (IntAct/BioGRID) [PMID 30021884, 30804502, 35831314]; H4C4 (IntAct/BioGRID) [PMID 30021884, 30804502, 35831314]; H4C5 (IntAct/BioGRID) [PMID 30021884, 30804502, 35831314]; H4C6 (IntAct/BioGRID) [PMID 30021884, 30804502, 35831314]; H4C8 (IntAct/BioGRID) [PMID 30021884, 30804502, 35831314]; H4C9 (IntAct/BioGRID) [PMID 30021884, 30804502, 35831314]; HDAC1 (BioGRID) [PMID 35831314]; HDAC2 (BioGRID) [PMID 30737378]; HDAC6 (IntAct/BioGRID) [PMID 30021884]; HEXIM1 (BioGRID) [PMID 29845934]; HSPA5 (BioGRID) [PMID 35831314]; ICAM1 (BioGRID) [PMID 23463506]; IFT57 (IntAct/BioGRID) [PMID 30021884]; IGSF8 (BioGRID) [PMID 23463506].
H2BC14 interacts with IPO7 (IntAct/BioGRID) [PMID 30021884]; ITGA4 (BioGRID) [PMID 22623428]; KPNA4 (IntAct) [PMID 22810585]; LARP7 (BioGRID) [PMID 29845934]; LATS1 (BioGRID) [PMID 35941108]; LCK (IntAct/BioGRID) [PMID 31980649]; MAP1B (BioGRID) [PMID 35777956]; MAPK7 (IntAct/BioGRID) [PMID 31980649]; MAPT (IntAct) [PMID 35063084]; MATN1 (IntAct/BioGRID) [PMID 30021884]; MAX (BIND) [PMID 12808131]; MCM2 (BioGRID) [PMID 25963833]; MCM5 (BioGRID) [PMID 25963833]; MEPCE (BioGRID) [PMID 29845934]; MYC (BIND/IntAct) [PMID 12808131, 21150319]; MYH10 (BioGRID) [PMID 35831314]; NOP56 (BioGRID) [PMID 12777385]; NPM1 (BioGRID) [PMID 35831314]; OSBPL9 (IntAct/BioGRID) [PMID 30021884]; PDCD4 (IntAct/BioGRID) [PMID 30021884]; PINK1 (BioGRID) [PMID 31300519]; PPM1H (IntAct) [PMID 31663853]; PPP1R11 (IntAct/BioGRID) [PMID 30021884]; PRKCB (IntAct/BioGRID) [PMID 31980649]; PSMD14 (BioGRID) [PMID 30745168].
H2BC14 interacts with PTCD3 (BioGRID) [PMID 35831314]; RARA (BioGRID) [PMID 35831314]; RHOU (BioGRID) [PMID 26598620]; RIOK1 (BioGRID) [PMID 21081503]; SF3B3 (BioGRID) [PMID 35831314]; SLFN11 (BioGRID) [PMID 33536335]; SPEF2 (IntAct/BioGRID) [PMID 30021884]; SPRTN (BioGRID) [PMID 23254330]; TAF1 (BIND) [PMID 12808131]; TICRR (IntAct/BioGRID) [PMID 30021884]; TMA7 (IntAct/BioGRID) [PMID 30021884]; TOMM70 (IntAct) [PMID 36217030]; TRIM67 (BioGRID) [PMID 36215168]; UBE2H (BioGRID) [PMID 35831314]; VIRMA (BioGRID) [PMID 29507755]; VRK1 (BioGRID) [PMID 28927264]; VRK3 (BioGRID) [PMID 28927264]; YBX3 (BioGRID) [PMID 35831314]; YY1 (IntAct/BioGRID) [PMID 30021884].
H2BC14 is in a complex with ACTA2 (CORUM) [PMID 12777385]; ACTG2 (CORUM) [PMID 12777385]; BRIX1 (CORUM) [PMID 12777385]; CALR (CORUM) [PMID 16522924]; DDX21 (CORUM) [PMID 12777385]; DHX9 (CORUM) [PMID 12777385]; EBNA1BP2 (CORUM) [PMID 12777385]; EEF1A1 (CORUM) [PMID 12777385]; EEF2 (CORUM) [PMID 12777385]; FBL (CORUM) [PMID 12777385]; GNL3 (CORUM) [PMID 12777385]; H1-10 (CORUM) [PMID 12777385]; H1-3 (CORUM) [PMID 12777385]; H2AX (CORUM) [PMID 16522924]; H2BC26 (CORUM) [PMID 16522924]; H2BC3 (CORUM) [PMID 16522924]; H4C1 (CORUM) [PMID 16522924]; H4C11 (CORUM) [PMID 16522924]; H4C12 (CORUM) [PMID 16522924]; H4C13 (CORUM) [PMID 16522924]; H4C14 (CORUM) [PMID 16522924]; H4C15 (CORUM) [PMID 16522924]; H4C16 (CORUM) [PMID 16522924]; H4C2 (CORUM) [PMID 16522924]; H4C3 (CORUM) [PMID 16522924].
H2BC14 is in a complex with H4C4 (CORUM) [PMID 16522924]; H4C5 (CORUM) [PMID 16522924]; H4C6 (CORUM) [PMID 16522924]; H4C8 (CORUM) [PMID 16522924]; H4C9 (CORUM) [PMID 16522924]; HNRNPA1 (CORUM) [PMID 12777385]; HNRNPM (CORUM) [PMID 12777385]; HNRNPU (CORUM) [PMID 12777385]; HSPA5 (CORUM) [PMID 16522924]; IGF2BP1 (CORUM) [PMID 12777385]; ILF2 (CORUM) [PMID 12777385]; ILF3 (CORUM) [PMID 12777385]; LUC7L2 (CORUM) [PMID 12777385]; LYAR (CORUM) [PMID 12777385]; MYBBP1A (CORUM) [PMID 12777385]; NAP1L1 (CORUM) [PMID 12777385]; NCL (CORUM) [PMID 12777385]; NOLC1 (CORUM) [PMID 12777385]; NOP56 (CORUM) [PMID 12777385]; NOP58 (CORUM) [PMID 12777385]; NPM1 (CORUM) [PMID 12777385, 16522924]; PTCD3 (CORUM) [PMID 16522924]; PWP1 (CORUM) [PMID 12777385]; RBM28 (CORUM) [PMID 12777385]; RPL10 (CORUM) [PMID 12777385].
H2BC14 is in a complex with RPL10A (CORUM) [PMID 12777385]; RPL11 (CORUM) [PMID 12777385]; RPL12 (CORUM) [PMID 12777385]; RPL13 (CORUM) [PMID 12777385]; RPL13A (CORUM) [PMID 12777385]; RPL14 (CORUM) [PMID 12777385]; RPL15 (CORUM) [PMID 12777385]; RPL17 (CORUM) [PMID 12777385]; RPL18 (CORUM) [PMID 12777385]; RPL18A (CORUM) [PMID 12777385]; RPL19 (CORUM) [PMID 12777385]; RPL21 (CORUM) [PMID 12777385]; RPL22 (CORUM) [PMID 12777385]; RPL23 (CORUM) [PMID 12777385]; RPL23A (CORUM) [PMID 12777385]; RPL24 (CORUM) [PMID 12777385]; RPL26 (CORUM) [PMID 12777385]; RPL27 (CORUM) [PMID 12777385]; RPL27A (CORUM) [PMID 12777385]; RPL28 (CORUM) [PMID 12777385]; RPL29 (CORUM) [PMID 12777385]; RPL3 (CORUM) [PMID 12777385]; RPL30 (CORUM) [PMID 12777385]; RPL31 (CORUM) [PMID 12777385]; RPL32 (CORUM) [PMID 12777385].
H2BC14 is in a complex with RPL35 (CORUM) [PMID 12777385]; RPL35A (CORUM) [PMID 12777385]; RPL36 (CORUM) [PMID 12777385]; RPL36A (CORUM) [PMID 12777385]; RPL37A (CORUM) [PMID 12777385]; RPL39 (CORUM) [PMID 12777385]; RPL4 (CORUM) [PMID 12777385]; RPL5 (CORUM) [PMID 12777385]; RPL6 (CORUM) [PMID 12777385]; RPL7 (CORUM) [PMID 12777385]; RPL7A (CORUM) [PMID 12777385]; RPL8 (CORUM) [PMID 12777385]; RPL9 (CORUM) [PMID 12777385]; RPL9P7 (CORUM) [PMID 12777385]; RPL9P8 (CORUM) [PMID 12777385]; RPLP0 (CORUM) [PMID 12777385]; RPLP1 (CORUM) [PMID 12777385]; RPLP2 (CORUM) [PMID 12777385]; RPS11 (CORUM) [PMID 12777385]; RPS12 (CORUM) [PMID 12777385]; RPS13 (CORUM) [PMID 12777385]; RPS14 (CORUM) [PMID 12777385]; RPS15 (CORUM) [PMID 12777385]; RPS15A (CORUM) [PMID 12777385]; RPS16 (CORUM) [PMID 12777385].
H2BC14 is in a complex with RPS17 (CORUM) [PMID 12777385]; RPS18 (CORUM) [PMID 12777385]; RPS2 (CORUM) [PMID 12777385]; RPS23 (CORUM) [PMID 12777385]; RPS24 (CORUM) [PMID 12777385]; RPS29 (CORUM) [PMID 12777385]; RPS3A (CORUM) [PMID 12777385]; RPS6 (CORUM) [PMID 12777385]; RPS7 (CORUM) [PMID 12777385]; RPS8 (CORUM) [PMID 12777385]; RPS9 (CORUM) [PMID 12777385]; RSL1D1 (CORUM) [PMID 12777385]; SCYL2 (CORUM) [PMID 12777385]; SLC25A5 (CORUM) [PMID 12777385]; SNU13 (CORUM) [PMID 12777385]; SRP14 (CORUM) [PMID 12777385]; SRPK1 (CORUM) [PMID 12777385]; TCOF1 (CORUM) [PMID 12777385]; TOP1 (CORUM) [PMID 12777385]; TUBA1A (CORUM) [PMID 12777385]; TUBB1 (CORUM) [PMID 12777385]; TUFM (CORUM) [PMID 12777385]; U2AF1 (CORUM) [PMID 12777385]; U2AF2 (CORUM) [PMID 12777385]; YBX1 (CORUM) [PMID 12777385].
H2BC14 is in a complex with YBX3 (CORUM) [PMID 16522924].